congenital sucrase-isomaltase deficiency
Xenopus tropicalis, Alliance of Genome Resources disease annotations

A carbohydrate metabolic disorder characterized by malabsorption of oligosaccharides and disaccharides that has material basis in homozygous or compound heterozygous mutation in SI on chromosome 3q26.1.

Identifier: DOID:0111633
Synonyms: congenital sucrase-isomaltose malabsorption; congenital sucrose intolerance; congenital sucrose-isomaltase malabsorption; Congenital Sucrose-Isomaltose Malabsorption; CSID; disaccharide intolerance
Parent terms: is a autosomal recessive disease; is a physical disorder; is a carbohydrate metabolic disorder
Evidence codes: IEA electronic annotation

Associated genes (1):
- si (sucrase-isomaltase): implicated via orthology, IEA based on SI (Hsa)
